# UDP biosynthetic process

Organism: Drosophila melanogaster
Source: Gene Ontology annotations
Aspect: biological process
Evidence codes: IBA biological aspect of ancestor

The chemical reactions and pathways resulting in the formation of UDP, uridine (5'-)diphosphate.

Genes annotated directly (2):
- CG9541 (uncharacterized protein): involved in, IBA
- Cmpk (Cytidine/uridine monophosphate kinase 1): involved in, IBA

Identifier: GO:0006225
Synonyms: UDP anabolism; UDP biosynthesis; UDP formation; UDP synthesis
Parent terms: is a pyrimidine ribonucleoside diphosphate biosynthetic process; is a pyrimidine ribonucleotide biosynthetic process; is a UDP metabolic process
